Organism: Schizosaccharomyces pombe
Source: PomBase single-locus phenotype annotations

Genes whose perturbation gives this phenotype (6):
- leo1 (RNA polymerase II-associated Paf1 complex protein Leo1): leo1delta (deletion, quantitative PCR) PMID:41258116
- wat1 (TOR complex subunit Wat1): wat1delta (deletion, quantitative PCR) PMID:41258116
- gad8 (serine/threonine protein kinase (AGC family) Gad8): gad8delta (deletion, quantitative PCR) PMID:41258116
- sin1 (MAP kinase-interacting protein Sin1): sin1delta (deletion, quantitative PCR) PMID:41258116
- ste20 (target of rapamycin complex 2 subunit ste20): ste20delta (deletion, quantitative PCR) PMID:41258116
- rpa43 (DNA-directed RNA polymerase I subunit Rpa43): rpa43-ts152 (amino_acid_mutation, Not assayed or wild type, cell growth assay) PMID:12207036; rpa43-ts296 (amino_acid_mutation, Not assayed or wild type, cell growth assay) PMID:12207036; rpa43-ts2817 (amino_acid_mutation, Not assayed or wild type, cell growth assay) PMID:12207036

Further genes annotated to more specific terms (1):
- hmo1 (upstream binding transcription factor, RNA polymerase I specific, Hmo1)

Phenotype: decreased rRNA precursor level
A cell phenotype observed in the vegetative growth phase of the life cycle in which the amount of any rRNA precursor measured in a cell is lower than normal.
Identifier: FYPO:0003601
Synonyms: decreased rRNA precursor level during vegetative growth; decreased rRNA precursor transcript level; reduced rRNA precursor level
Parent terms: is a decreased RNA level during vegetative growth
Child terms with annotated genes: decreased 35S rRNA precursor level (1); decreased 32S rRNA precursor level (1)
